Organism: Mus musculus
Source: MSigDB 2026.2.Mm, GO biological process

Members (66):
Tafa3, Clu, Naglu, Lrrk2, Ttbk1, Psen1, Itgam, Casp1, Tlr1, Grn, Ager, Nr1d1, Aif1, Hspa4, Ifng, Adora2a, Cntf, Slc9a6, Agt, Il4, Tnfrsf1a, Lrp1, Smo, Snca, Ldlr,
Ifngr1, Mmp8, Trpv1, Sphk1, Jun, Csf1r, Ctsc, Cx3cl1, Tlr9, Tyrobp, Kcnj8, Syt11, Cx3cr1, Atm, Jak2, Tlr4, Il1b, Calhm2, Kcnn4, Clec16a, Zeb2, Tlr3, Il10, Trem2, App,
Tnf, Nampt, Il13, Fpr2, Fpr3, Il33, Stap1, Cst7, Egfr, C1qa, Ifngr2, Tlr6, Mir7116, C5ar1, Il10ra, Tlr2

Gene set: GOBP_GLIAL_CELL_ACTIVATION
glial cell activation
Exact source: GO:0061900
